negative regulation of cholesterol efflux
Canis lupus familiaris, Gene Ontology annotations

Any process that decreases the frequency, rate or extent of cholesterol efflux. Cholesterol efflux is the directed movement of cholesterol, cholest-5-en-3-beta-ol, out of a cell or organelle.

Identifier: GO:0090370
Parent terms: is a regulation of cholesterol efflux; is a negative regulation of cholesterol transport
Regulates: negatively regulates cholesterol efflux
Aspect: biological process
Evidence codes: IEA electronic annotation

Genes annotated directly (1):
- EGF (epidermal growth factor): involved in, IEA
